# ovarian dysgenesis 6

Organism: Mus musculus
Source: Alliance of Genome Resources disease annotations
Evidence codes: IEA electronic annotation

A 46 XX gonadal dysgenesis that has material basis in homozygous mutation in the NUP107 gene on chromosome 12q15.

Associated genes (1):
- Nup107 (nucleoporin 107): implicated via orthology, IEA based on NUP107 (Hsa), Nup107 (Dme)

Identifier: DOID:0080498
Synonyms: ODG6
Parent terms: is a autosomal recessive disease; is a 46 XX gonadal dysgenesis
